# DNA polymerase III complex

Organism: Homo sapiens
Source: Harmonizome dataset COMPARTMENTS Text-mining Protein Localization Evidence Scores 2025
Set type: cellular component
Association: protein-cellular component associations from automated text-mining of biomedical literature
Measurement: association by text-mining

The DNA polymerase III holoenzyme is a complex that contains 10 different types of subunits. These subunits are organized into 3 functionally essential sub-assemblies: the pol III core, the beta sliding clamp processivity factor and the clamp-loading complex. The pol III core carries out the polymerase and the 3'-5' exonuclease proofreading activities. The polymerase is tethered to the template via the sliding clamp processivity factor. The clamp-loading complex assembles the beta processivity factor onto the primer template and plays a central role in the organization and communication at the replication fork. (Gene Ontology, GO_0009360)

Genes (716):
RAD17, PCNA, RFC2, HUS1, RAD9A, CHTF18, ATAD5, RFC5, RFC3, RFC4, TOPBP1, RAD51, ATRIP, CHTF8, LRIG1, FEN1, WDHD1, CDC45, DSCC1, CLSPN, EXO1, CHEK1, CDC6, SSBP1, SERPINA2,
POLL, RAD18, MSH3, DNA2, MCM10, CDT1, CHEK2, RAD50, MSH6, SPSB4, ATM, TENT4A, RAD52, MCM4, POLM, POLD1, CLPX, MCM7, MSH2, REV1, GINS4, ORC5, TIPIN, DBF4, WRNIP1,
POLD3, PMS1, MCM3, MCM6, MUS81, ESCO1, RHNO1, TP53BP1, MCM5, USP1, MDC1, XRCC1, REV3L, BRCA1, WRN, MLH1, DDX11, NPTN, PMS2, POLA1, TIMELESS, RPA3, GINS3, ORC3, WDR48,
POLD2, TICRR, ETAA1, POLH, ORC4, PRIMPOL, POLR1A, PRKDC, ORC6, PRIM1, RBBP8, FANCD2, RMI1, TOP1, CDC7, PRIM2, POLG2, FANCI, HLTF, POLI, BRIP1, PDS5A, UBE2V2, MLH3, POLD4,
ATRX, XPA, NEIL1, FANCM, DNAH8, ERCC1, POLR1B, PIF1, BRCA2, SMARCAL1, ERCC2, TLK1, OGG1, POLE2, H2AC20, H2AC19, MRC1, STN1, FBH1, EME1, LRIG3, SRSF1, SUGP1, XRCC6, UBE2N,
SMC3, SHPRH, RNF8, ZRANB3, MUTYH, CRYBG1, TOP3A, GP5, TP53, APEX1, H2AX, CLPB, TDG, HSPD1, CRB2, PNKP, LAMC3, DARS1, TBX22, UBE2I, MAD2L2, RAD9B, APTX, DTL, RNASEH2A,
GEN1, RECQL, YME1L1, RTEL1, DUT, ESCO2, POLE, RAD54B, POLE4, PAICS, XRCC5, SLX4, MSH4, PAXIP1, RNF168, SUPT16H, UNG, TDP1, RRAD, MCM9, NTHL1, H3-7, CDC25A, H3C13, H3-5,
NIPBL, H3-4, H3-3B, TOP2A, CDK1, POLK, SLX1A, FBF1, WAPL, ERCC3, NBPF4, SPRTN, XRCC4, RUVBL1, CDK2, MMUT, DARS2, FAN1, SMC5, NSMCE2, PIAS2, POLA2, MTIF2, XPC, SLCO6A1,
SMARCAD1, GRPEL1, HSPE1, CLPP, HUS1B, MYC, POLE3, H2BC21, CHAF1A, GALK1, EPRS1, HELQ, PARP2, PARP1, RECQL5, UBL3, FAAP24, MMS22L, NHEJ1, LIG4, PMEPA1, BPNT1, SERPINH1, MCM8, CHD7,
SMARCA2, PALB2, RFWD3, RAD21, RAD23B, ASF1A, CCNA2, NEIL2, XRCC3, FANCA, FAM111A, RMI2, CASS4, TONSL, FANCE, CDC5L, RAD51C, ERCC6, DDB1, DCLRE1A, MAU2, PCLAF, TXN2, ALKBH1, DDAH2,
VCP, POLN, SSRP1, SENP3, SPO11, SIVA1, HROB, BLM, CHAF1B, RAD51AP1, TOR1AIP2, DDAH1, MCMBP, SUMO1, NEIL3, RECQL4, SMARCA4, UHRF1, ERRFI1, ERCC4, TOR2A, UIMC1, PLK1, MRE11, RAD54L,
CD36, UBE2K, SCAI, RUVBL2, SETX, WEE1, CCNA1, CRBN, SPSB3, ASF1B, DNMT1, SLC25A15, HSP90AB1, ARTN, HFM1, PPP4R3B, FANCL, NAP1L1, ADCY10, BARD1, CDPF1, TOP2B, DDB2, FAAP100, LINS1,
HSP90AA1, TOP3B, UPF1, RNF4, HMCES, ESPL1, PPP4C, PURB, SMC6, CDC25C, NFATC2IP, OR10A7, SRC, WWOX, TTK, TYMS, MSH5, TJAP1, TECRL, SIRT2, ENDOV, NEK1, FSBP, H4C7, PHGDH,
NLRP4, RNASEH2B, ATMIN, AARS1, HDAC1, TBL1X, H4C15, SP100, DEDD, MPG, FANCC, NSMCE3, PAXX, SMUG1, TFPI, PARG, MDM2, RCC1, LGALS4, VPS4A, SLC25A2, FHIT, NOL7, TWNK, DIAPH2,
TCEA1, CNOT11, SMARCC1, SHISA3, USP7, ZNF829, FANCG, H2BC1, KAT5, HSPB6, CDCA5, E2F1, RPL11, EME2, TMEM107, SMG1, FAAP20, UBE2T, DPH5, DNAJC7, H2BK1, CUL4A, H2BC12L, H2BW1, H2BW2,
H2BC13, USP20, H2BC18, H2BC9, H2BC14, H2BC17, H2BC26, CCNB1, SEPTIN7, H2BC15, H2BC3, BRD4, H2BC11, NABP2, ALKBH2, H2BC12, FOXN2, RRM1, RNF169, BAZ1B, H2BC4, CDC25B, CCNL2, CDC20, H2BC5,
MDN1, RAD51B, APLF, ELP4, DPH2, RNASEH1, TBP, SHISA2, TCEA2, KMT5A, TERF1, PNPT1, GBE1, TCEA3, MRPL36, SMARCA5, DNAJC24, MPLKIP, TREX1, MGMT, CDKN2A, TDP2, MAPK1, SLC19A1, CDA,
MMP11, CINP, KAT2A, PPM1D, DNLZ, RRM2, PPCS, GAPDH, HORMAD2, SENP6, RCHY1, ADARB1, MMAA, TELO2, HORMAD1, BRAT1, CTRB1, COASY, FANCB, HDAC8, PEX6, QTRT1, PABPC1, GPN1, KAT2B,
GATAD2B, RRM2B, TRRAP, AURKB, TLK2, URB1, GTF2B, H1-0, CHD4, MAD2L1, YWHAQ, HDAC2, CTRB2, EIF5B, TOP1MT, GP2, TYRP1, EP300, GP9, TCHP, HID1, UBA2, C6orf89, RNF20, PXDNL,
BUB1, PXDN, RNF2, PIK3C3, SIRT1, SMC1A, NOP58, FBXW10, NEDD8, ARL6IP4, RNF113A, CLMP, H3C7, PIK3CB, PHAX, HELLS, CETN2, POLR2A, PTCH2, TREX2, VPS4B, SEM1, DOT1L, HDAC3, APEX2,
DCTD, MYSM1, SARS1, MMS19, PDS5B, CDC27, SMC1B, GTPBP1, VARS1, POT1, FANCF, SARS2, TOR1A, SLC39A1, PIK3CG, PARP3, UBE2D3, ATIC, NAP1L4, NOP56, H2AZ1, SHISA9, NFS1, CLSTN1, PIK3CA,
MCPH1, CFAP20, POTEF, IDNK, INTS3, VARS2, NCOA4, SRFBP1, ABCE1, HAPLN1, ZSCAN5A, ACOD1, EIF4A3, MBD4, SHFL, NUCB1, BAZ1A, YBX1, CD151, GLYATL1, DIAPH3, HNRNPU, SACK1A, SUMO2, DDX39B,
MTUS1, SP9, ZNF569, CTPS2, ALPP, LRR1, RPA4, GUF1, UPF2, DTYMK, POU3F1, NUDT15, FLVCR2, F8A1, ERV3-1, ERVFRD-1, HSPA4, PARPBP, IPO4, PNPO, GTF2H1, ERVW-1, GTF2H5, PACC1, REC114,
CDKN3, EXOSC10, CFP, INIP, NPLOC4, TRMU, FBXO6, CCKAR, MRRF, UBA1, ZNF629, ZNF501, ZNF763, ZNF44, ZNF436, H2AZ2, CNOT9, SHLD1, UBE2D2, DOCK11, ATXN7, TG, TPTE, PSG5, MAPK15,
EXD2, DNAJA3, SPNS1, UCK1, UBE2S, ASCC1, CD200, DDX1, SPIDR, ASCC3, EP400, UPF3A, PRPF19, SYCE1L, CCDC82, MACROH2A1, KDM4D, ASPH, POLDIP3, SETDB1, ACRV1, SPAST, CTBP1, AURKA, PARP14,
UCKL1, ZBTB1, TET2, GLYAT, NRDC, ETF1, MTOR, PIAS4, RPAIN, RTF1, BABAM1, RPL34, KANSL1, MS4A7, MYRF, RAD51D, CCND1, PHF20, CDK4, POLR2F, SIX1, PMPCB, SWI5, ASCC2, MTFMT,
UBD, ERCC8, PDPN, ZWINT, RPLP1, CCNE2, RPGR, SPATA46, HNRNPUL1, UBE2A, DAXX, LRRC14, XRCC2, FZR1, PHF2, ISOC2, POLR2I, PMPCA, NMT1, TMC6, PYDC1, ABL1, SRCIN1, ZNF544, ZCCHC3,
TCP1, PSMC3IP, RNASE1, UBA52, SERINC3, DLL3, CNOT12, ATN1, PARS2, PIH1D1, RAN, HMHB1, POLR2J3, YBX2, SF3A3, CKB, ACR, DNTT, TTC1, XAB2, ZNF280C, PKM, CNOT1, ENDOU, CCNE1,
UBR1, STAG2, SKIC2, BABAM2, ZNF3, SMG7, SLC25A46, E2F4, TERT, PNKD, CCDC90B, POLR2B, YARS2, LRWD1, MEPCE, PIAS1

Link: http://amigo.geneontology.org/amigo/term/GO:0009360
